Organism: Homo sapiens
Source: Enrichr library Orphanet Augmented 2021
Set type: genes associated with a disease
Resource: http://www.orphadata.org/

Genes (102):
- EMILIN3 (elastin microfibril interfacer 3)
- SMARCA4 (SWI/SNF related BAF chromatin remodeling complex subunit ATPase 4)
- RCOR2 (REST corepressor 2)
- JPH3 (junctophilin 3)
- ADAMTS13 (ADAM metallopeptidase with thrombospondin type 1 motif 13)
- CSNK1E (casein kinase 1 epsilon)
- GOLGA2P7 (GOLGA2 pseudogene 7)
- CASKIN1 (CASK interacting protein 1)
- NKAIN1 (sodium/potassium transporting ATPase interacting 1)
- VANGL2 (VANGL planar cell polarity protein 2)
- SLC4A3 (solute carrier family 4 member 3)
- RAC3 (Rac family small GTPase 3)
- B4GALNT4 (beta-1,4-N-acetyl-galactosaminyltransferase 4)
- HCN4 (hyperpolarization activated cyclic nucleotide gated potassium channel 4)
- RIMS4 (regulating synaptic membrane exocytosis 4)
- SEMA6C (semaphorin 6C)
- PHF21B (PHD finger protein 21B)
- ARHGEF25 (Rho guanine nucleotide exchange factor 25)
- CADM4 (cell adhesion molecule 4)
- CERS1 (ceramide synthase 1)
- CILP2 (cartilage intermediate layer protein 2)
- TRO (trophinin)
- CBX2 (chromobox 2)
- PCDHA2 (protocadherin alpha 2)
- MEX3A (mex-3 RNA binding family member A)
- COL11A2 (collagen type XI alpha 2 chain)
- PELP1 (proline, glutamate and leucine rich protein 1)
- PURG (purine rich element binding protein G)
- ASPNAT (aspartate N-acetyltransferase)
- MPP2 (MAGUK p55 scaffold protein 2)
- NLGN2 (neuroligin 2)
- GDF1 (growth differentiation factor 1)
- AMH (anti-Mullerian hormone)
- SOX3 (SRY-box transcription factor 3)
- CSPG5 (chondroitin sulfate proteoglycan 5)
- GRIK5 (glutamate ionotropic receptor kainate type subunit 5)
- ZIC3 (Zic family zinc finger 3)
- SALL2 (spalt like transcription factor 2)
- GAL3ST3 (galactose-3-O-sulfotransferase 3)
- ST8SIA2 (ST8 alpha-N-acetyl-neuraminide alpha-2,8-sialyltransferase 2)
- LLGL1 (LLGL scribble cell polarity complex component 1)
- MEGF8 (multiple EGF like domains 8)
- IGDCC4 (immunoglobulin superfamily DCC subclass member 4)
- MAGEL2 (MAGE family member L2)
- KIF7 (kinesin family member 7)
- SLC26A10P (solute carrier family 26 member 10, pseudogene)
- EFNB3 (ephrin B3)
- APLP1 (amyloid beta precursor like protein 1)
- REEP2 (receptor accessory protein 2)
- TMEM198 (transmembrane protein 198)
- FAM171A2 (family with sequence similarity 171 member A2)
- ADAM11 (ADAM metallopeptidase domain 11)
- MTA1 (metastasis associated 1)
- COL26A1 (collagen type XXVI alpha 1 chain)
- CDH24 (cadherin 24)
- MSI1 (musashi RNA binding protein 1)
- GNB3 (G protein subunit beta 3)
- PRR36 (proline rich 36)
- TMEFF1 (transmembrane protein with EGF like and two follistatin like domains 1)
- DUSP15 (dual specificity phosphatase 15)
- BRSK1 (BR serine/threonine kinase 1)
- PPFIA3 (PPFI scaffold protein A3)
- DISP3 (dispatched RND transporter family member 3)
- NYAP1 (neuronal tyrosine phosphorylated phosphoinositide-3-kinase adaptor 1)
- GPSM1 (G protein signaling modulator 1)
- SPSB4 (splA/ryanodine receptor domain and SOCS box containing 4)
- TUBB2B (tubulin beta 2B class IIb)
- LRRC4B (leucine rich repeat containing 4B)
- ANKRD13B (ankyrin repeat domain 13B)
- NES (nestin)
- NINL (ninein like)
- MYH10 (myosin heavy chain 10)
- BRSK2 (BR serine/threonine kinase 2)
- IGDCC3 (immunoglobulin superfamily DCC subclass member 3)
- C2CD4C (C2 calcium dependent domain containing 4C)
- LINGO1 (leucine rich repeat and Ig domain containing 1)
- ADAMTS7 (ADAM metallopeptidase with thrombospondin type 1 motif 7)
- ZBTB12 (zinc finger and BTB domain containing 12)
- DPYSL4 (dihydropyrimidinase like 4)
- CELSR3 (cadherin EGF LAG seven-pass G-type receptor 3)
- CBARP (CACN subunit beta associated regulatory protein)
- PNCK (pregnancy up-regulated nonubiquitous CaM kinase)
- KIF1A (kinesin family member 1A)
- ADGRB2 (adhesion G protein-coupled receptor B2)
- FKBP10 (FKBP prolyl isomerase 10)
- EFNA2 (ephrin A2)
- SEMA5B (semaphorin 5B)
- COL2A1 (collagen type II alpha 1 chain)
- CNTFR (ciliary neurotrophic factor receptor)
- CLDN6 (claudin 6)
- OBSL1 (obscurin like cytoskeletal adaptor 1)
- SMO (smoothened, frizzled class receptor)
- FGD1 (FYVE, RhoGEF and PH domain containing 1)
- FBN3 (fibrillin 3)
- TMEM59L (transmembrane protein 59 like)
- PRTG (protogenin)
- ARVCF (ARVCF delta catenin family member)
- SOX12 (SRY-box transcription factor 12)
- MAGED4 (MAGE family member D4)
- KCNQ2 (potassium voltage-gated channel subfamily Q member 2)
- ARHGAP33 (Rho GTPase activating protein 33)
- CELSR2 (cadherin EGF LAG seven-pass G-type receptor 2)

Gene set: Autosomal dominant otospondylomegaepiphyseal dysplasia ORPHA:166100
